Organism: Homo sapiens
Source: DISEASES (Jensen lab), knowledge channel; confidence from 1 to 5

Genes annotated directly (1):
- TFAP2B (transcription factor AP-2 beta): confidence 5, MedlinePlus

Term: patent ductus arteriosus
A congenital heart defect characterized by the persistent opening of fetal DUCTUS ARTERIOSUS that connects the PULMONARY ARTERY to the descending aorta (AORTA, DESCENDING) allowing unoxygenated blood to bypass the lung and flow to the PLACENTA. Normally, the ductus is closed shortly after birth.
Identifier: DOID:13832
Synonyms: patency of the ductus arteriosus; PATENT DUCTUS ARTERIOSUS 1; patent ductus arteriosus familial; patent ductus botalli; PDA; PDA1
Parent terms: is a congenital heart disease
Child terms with annotated genes: Char syndrome (1)
